# response to interferon-beta

Organism: Canis lupus familiaris
Source: Gene Ontology annotations
Aspect: biological process
Evidence codes: IBA biological aspect of ancestor; IEA electronic annotation

Any process that results in a change in state or activity of a cell or an organism (in terms of movement, secretion, enzyme production, gene expression, etc.) as a result of an interferon-beta stimulus. Interferon-beta is a type I interferon.

Genes annotated directly: involved in, IBA; IEA (12):
A0A8I3NJ60, A0A8I3QW15, A0A8I3S6W3, A0A8I3S711, A0A8I3SC01, LOC119864110, LOC119864112, LOC119864113, LOC119864114, LOC475935, LOC483396, LOC606890

Genes annotated directly: involved in, IEA (4):
IFNAR2, IKBKE, PLSCR1, SHFL

Further genes annotated to more specific terms (13):
- CAMK2A (calcium/calmodulin dependent protein kinase II alpha)
- IFGGB2 (interferon-inducible GTPase 1-like)
- A0A8I3N0G2
- LOC100684769 (immunity-related GTPase family M protein 1)
- MNDA (myeloid cell nuclear differentiation antigen)
- NDUFA13 (NADH:ubiquinone oxidoreductase subunit A13)
- IRF1 (interferon regulatory factor 1)
- OAS1 (2'-5'-oligoadenylate synthetase 1)
- LOC481472 (T-cell-specific guanine nucleotide triphosphate-binding protein 2-like)
- UBE2K (ubiquitin conjugating enzyme E2 K)
- PNPT1 (polyribonucleotide nucleotidyltransferase 1)
- IFNAR1 (interferon alpha and beta receptor subunit 1)
- IFGGC1 (interferon-inducible GTPase 1-like)

Identifier: GO:0035456
Synonyms: response to fiblaferon; response to fibroblast interferon; response to interferon beta
Parent terms: is a response to cytokine
Child terms with annotated genes: cellular response to interferon-beta (14)
